Organism: Homo sapiens
Source: Enrichr library TISSUES Curated 2025 (part 1 of 2)
Set type: genes or proteins expressed in a tissue or cell type
Resource: https://tissues.jensenlab.org/Search

Genes (4902):
AAGAB, AAK1, AARS1, AARSD1, AASDH, AASDHPPT, AATF, ABCC1, ABCC4, ABCC5, ABCE1, ABCF1, ABCF2, ABCF3, ABHD17A, ABI1, ABL1, ABL2, ABLIM1, ABRAXAS1, ABRAXAS2, ACAA1, ACACA, ACADVL, ACAP2,
ACBD3, ACBD5, ACBD6, ACD, ACE2, ACIN1, ACLY, ACO2, ACOD1, ACOT13, ACOX1, ACSL1, ACSL3, ACSL4, ACSS2, ACTG1, ACTL6A, ACTL8, ACTR8, ADA, ADAM10, ADAM17, ADAM9, ADAMTS18, ADAR,
ADARB1, ADAT1, ADD1, ADD2, ADD3, ADGRB1, ADGRE5, ADGRL1, ADH5, ADI1, ADNP, ADPRS, ADRM1, AEBP2, AFDN, AFF1, AFF2, AFF4, AFG2A, AFTPH, AGAP1, AGAP2, AGAP3, AGFG1, AGGF1,
AGO2, AGO3, AGPS, AGTPBP1, AGTRAP, AHCTF1, AHCY, AHCYL1, AHDC1, AHI1, AHNAK, AHSA1, AHSG, AIDA, AIF1, AIFM1, AIMP1, AJUBA, AK1, AK2, AKAP1, AKAP10, AKAP11, AKAP12, AKAP13,
AKAP17A, AKAP8, AKAP8L, AKAP9, AKIRIN1, AKIRIN2, AKNA, AKR1A1, AKR1B1, AKR7A2, AKT1, AKT1S1, AKT2, AKTIP, ALCAM, ALDH1A2, ALDH4A1, ALDOC, ALG3, ALG5, ALG9, ALKBH4, ALKBH5, ALMS1, ALPL,
ALS2, ALX4, ALYREF, AMBRA1, AMFR, AMMECR1, AMMECR1L, AMOTL1, AMPD2, AMPD3, ANAPC1, ANAPC10, ANAPC2, ANAPC4, ANAPC5, ANAPC7, ANGEL1, ANK1, ANK3, ANKHD1, ANKIB1, ANKLE2, ANKRD11, ANKRD12, ANKRD13D,
ANKRD16, ANKRD17, ANKRD26, ANKRD27, ANKRD28, ANKRD36C, ANKRD50, ANKS1A, ANKS6, ANKZF1, ANLN, ANP32A, ANP32B, ANTXR1, ANTXR2, ANXA1, ANXA6, AP1AR, AP1M1, AP2A1, AP2M1, AP3B1, AP3B2, AP3D1, AP3S1,
AP4B1, APBA1, APBA2, APBA3, APBB1IP, APBB2, APEH, APEX1, APEX2, API5, APOBEC3G, APOBR, APPL1, APRT, ARAF, ARAP1, ARAP3, ARCN1, ARF4, ARFGAP1, ARFGAP2, ARFGAP3, ARFGEF1, ARFGEF2, ARFIP1,
ARFIP2, ARGLU1, ARHGAP1, ARHGAP11A, ARHGAP12, ARHGAP15, ARHGAP17, ARHGAP18, ARHGAP19, ARHGAP21, ARHGAP22, ARHGAP23, ARHGAP24, ARHGAP25, ARHGAP30, ARHGAP32, ARHGAP35, ARHGAP39, ARHGAP4, ARHGAP45, ARHGAP5, ARHGAP6, ARHGAP9, ARHGDIA, ARHGDIB,
ARHGEF1, ARHGEF10, ARHGEF11, ARHGEF12, ARHGEF16, ARHGEF2, ARHGEF26, ARHGEF40, ARHGEF6, ARHGEF7, ARID1A, ARID1B, ARID2, ARID3A, ARID3B, ARID4A, ARID4B, ARIH2, ARL14EP, ARL2BP, ARL6IP4, ARL6IP6, ARL8B, ARMC1, ARMC10,
ARMC8, ARMCX3, ARPC3, ARPC5L, ARPP19, ARPP21, ARRB1, ARSK, ARTN, ARVCF, ASAP1, ASAP2, ASCC2, ASCC3, ASF1A, ASH2L, ASMTL, ASNS, ASPM, ASPSCR1, ASXL1, ASXL2, ATAD1, ATAD2, ATAD2B,
ATAD3A, ATAD5, ATAT1, ATE1, ATF3, ATF4, ATF5, ATF7, ATF7IP, ATF7IP2, ATG13, ATG16L1, ATG2A, ATG2B, ATG3, ATG4B, ATG4C, ATG4D, ATG7, ATG9A, ATL2, ATM, ATN1, ATOX1, ATP11B,
ATP11C, ATP13A1, ATP13A2, ATP13A3, ATP1A4, ATP1B1, ATP2A2, ATP2A3, ATP2B1, ATP2B4, ATP2C1, ATP5F1A, ATP5F1B, ATP5F1C, ATP5IF1, ATP5ME, ATP5PF, ATP6AP1, ATP6V0A1, ATP6V0A2, ATP6V1A, ATP6V1H, ATP7A, ATP7B, ATP8A1,
ATP8B2, ATRX, ATXN10, ATXN1L, ATXN2, ATXN2L, ATXN3, ATXN7L3, AUNIP, AUP1, AURKAIP1, AURKB, AUTS2, AVEN, AXIN1, AZIN2, B2M, B4GALT2, BABAM1, BABAM2, BAD, BAG2, BAG3, BAG4, BAG6,
BAHD1, BAIAP2, BAIAP2L1, BANP, BARD1, BATF3, BAZ1A, BAZ1B, BAZ2A, BAZ2B, BBC3, BBX, BCAP31, BCAR1, BCAR3, BCAS2, BCAS3, BCCIP, BCKDK, BCL10, BCL11A, BCL11B, BCL2L11, BCL2L12, BCL2L13,
BCL2L2, BCL2L2-PABPN1, BCL3, BCL7A, BCL7B, BCL7C, BCL9, BCL9L, BCLAF1, BCLAF3, BCOR, BCORL1, BCR, BCS1L, BECN1, BEGAIN, BET1, BET1L, BHLHE40, BICD2, BICRA, BICRAL, BIN1, BIN2, BIRC2,
BIRC5, BIRC6, BLM, BLOC1S3, BLOC1S4, BLTP1, BLTP2, BLTP3A, BLTP3B, BLVRA, BLVRB, BLZF1, BMP2K, BMS1, BNIP2, BNIP3L, BOD1L1, BOK, BOP1, BORA, BORCS5, BORCS6, BPIFB6, BPNT1, BPTF,
BRAF, BRAT1, BRCA1, BRCA2, BRCC3, BRD1, BRD2, BRD3, BRD4, BRD7, BRD8, BRD9, BRF1, BRF2, BRIP1, BRIX1, BRPF3, BRSK1, BRSK2, BRWD1, BRWD3, BSDC1, BSG, BSN, BST2,
BTAF1, BTBD7, BTG1, BTK, BTN2A1, BTN3A2, BTN3A3, BUB1, BUB1B, BUB3, BUD13, BUD23, BYSL, BZW1, BZW2, C1QBP, C2CD2, C2CD2L, C2CD3, C2CD5, CAAP1, CAB39L, CABIN1, CABLES2, CACNA2D2,
CACTIN, CACYBP, CADM1, CALCOCO1, CALCOCO2, CALM1, CALM2, CALM3, CALU, CAMK2D, CAMK2G, CAMK4, CAMKK1, CAMKK2, CAMLG, CAMSAP1, CAMSAP2, CAMSAP3, CAND1, CANX, CAP1, CAPN1, CAPN15, CAPN7, CAPNS1,
CAPZA1, CAPZA2, CAPZB, CARD11, CARD6, CARD9, CARHSP1, CARMIL1, CARMIL2, CARS1, CASC3, CASKIN1, CASKIN2, CASP2, CASP3, CASP4, CASP7, CASP8AP2, CASP9, CASS4, CAVIN1, CAVIN2, CBARP, CBFA2T2, CBFA2T3,
CBL, CBLL1, CBX1, CBX2, CBX3, CBX5, CBX6, CBX8, CBY1, CC2D1A, CC2D1B, CCAR1, CCAR2, CCDC102A, CCDC106, CCDC12, CCDC120, CCDC124, CCDC136, CCDC137, CCDC14, CCDC174, CCDC18, CCDC186, CCDC25,
CCDC28B, CCDC43, CCDC50, CCDC51, CCDC6, CCDC61, CCDC69, CCDC8, CCDC82, CCDC85B, CCDC85C, CCDC86, CCDC88A, CCDC88B, CCDC88C, CCDC9, CCDC91, CCDC97, CCM2, CCNA2, CCNB2, CCND2, CCND3, CCNE1, CCNE2,
CCNH, CCNI, CCNK, CCNL1, CCNL2, CCNT1, CCNT2, CCNY, CCNYL1, CCP110, CCPG1, CCSER2, CCT2, CCT3, CCT4, CCT5, CCT6A, CCT8, CCZ1B, CD109, CD180, CD1B, CD1C, CD1D, CD207,
CD226, CD247, CD28, CD2AP, CD2BP2, CD33, CD38, CD3D, CD3E, CD40, CD44, CD47, CD48, CD5, CD69, CD7, CD74, CD80, CD82, CD83, CD96, CD99, CDAN1, CDC14A, CDC16,
CDC20, CDC23, CDC25A, CDC25B, CDC25C, CDC26, CDC27, CDC37, CDC37L1, CDC40, CDC42BPA, CDC42BPB, CDC42BPG, CDC42EP1, CDC42EP3, CDC42EP4, CDC50A, CDC5L, CDC6, CDC7, CDC73, CDCA2, CDCA3, CDCA5, CDCA7,
CDCA7L, CDCA8, CDK1, CDK11B, CDK12, CDK13, CDK16, CDK17, CDK2, CDK5, CDK5RAP2, CDK6, CDK7, CDKAL1, CDKN2AIP, CDR2, CDR2L, CDS2, CDT1, CDV3, CDYL, CEBPZ, CELF1, CENPA, CENPB,
CENPC, CENPE, CENPF, CENPH, CENPL, CENPN, CENPO, CENPP, CENPT, CENPU, CENPV, CEP120, CEP128, CEP131, CEP135, CEP152, CEP162, CEP164, CEP170, CEP170B, CEP192, CEP20, CEP250, CEP295, CEP350,
CEP41, CEP43, CEP44, CEP55, CEP57, CEP57L1, CEP63, CEP70, CEP72, CEP76, CEP78, CEP85, CEP85L, CEP89, CEP97, CEPT1, CERK, CERS2, CERT1, CETN2, CETN3, CFAP36, CFAP410, CFAP44, CFAP97,
CFDP1, CFL2, CGN, CHAF1A, CHAF1B, CHAMP1, CHCHD3, CHCHD4, CHD1, CHD1L, CHD3, CHD4, CHD7, CHD8, CHD9, CHEK1, CHERP, CHFR, CHMP1A, CHMP2A, CHMP2B, CHMP5, CHMP7, CHORDC1, CHRNA1,
CHTF18, CHTOP, CIAPIN1, CIC, CINP, CIP2A, CIPC, CIRBP, CIRSR, CISD2, CITED1, CIZ1, CKAP2, CKAP2L, CKAP5, CKB, CKS1B, CLASP1, CLASP2, CLASRP, CLCC1, CLCN2, CLCN6, CLCN7, CLDN12,
CLDN15, CLDND1, CLEC16A, CLEC2A, CLEC4E, CLIC1, CLINT1, CLIP1, CLIP2, CLK3, CLK4, CLMN, CLN3, CLNS1A, CLPP, CLPX, CLSPN, CLSTN1, CLTA, CLTB, CLTC, CLUH, CMBL, CMIP, CMTM4,
CMTM6, CMTR1, CNKSR2, CNKSR3, CNN2, CNNM2, CNNM3, CNNM4, CNOT1, CNOT12, CNOT2, CNOT4, CNPPD1, CNTN6, CNTNAP2, CNTRL, CNTROB, COA3, COA4, COA5, COASY, COBLL1, COG3, COG4, COG5,
COG6, COIL, COL6A2, COLEC11, COMMD10, COPA, COPB2, COPE, COPG1, COPG2, COPS3, COPS7A, COPS7B, COPS8, COQ4, CORO1A, CORO7-PAM16, COX17, COX6C, COXFA4, CPAP, CPEB1, CPEB4, CPNE3, CPOX,
CPPED1, CPSF1, CPSF2, CPSF3, CPSF4, CPSF6, CPSF7, CR2, CRACR2B, CRAMP1, CRBN, CREB1, CREB3L2, CREBBP, CREM, CRIP2, CRK, CRKL, CRLF3, CRTAC1, CRTC1, CRTC2, CRTC3, CRYBG1, CSDE1,
CSE1L, CSF1, CSNK1A1, CSNK1D, CSNK1E, CSNK1G2, CSNK1G3, CSNK2B, CSPP1, CSRP1, CSTF2, CSTF2T, CSTF3, CTBP1, CTCF, CTDP1, CTDSP2, CTDSPL2, CTIF, CTNNA1, CTNNB1, CTNNBL1, CTNND1, CTPS1, CTPS2,
CTR9, CTTN, CTTNBP2NL, CTU1, CTU2, CUL2, CUL3, CUL4A, CUL4B, CUL5, CUL9, CUX1, CWC15, CWC22, CWC25, CWC27, CWF19L2, CXCL2, CXCL3, CXCL8, CXXC1, CXXC5, CYB561D2, CYBA, CYBRD1,
CYCS, CYFIP1, CYLD, CZIB, DAAM1, DAB2, DACT3, DAD1, DAG1, DAGLB, DAND5, DAPK1, DAPK2, DAPK3, DARS1, DARS2, DAXX, DBF4, DBN1, DBNDD1, DBNL, DCAF1, DCAF10, DCAF15, DCAF5,
DCAF6, DCBLD1, DCK, DCLRE1A, DCLRE1C, DCP1A, DCP1B, DCP2, DCPS, DCTD, DCTN1, DCTN2, DCTN4, DCTPP1, DCUN1D5, DDA1, DDB2, DDHD1, DDI2, DDIT4, DDRGK1, DDX1, DDX10, DDX11, DDX17,
DDX20, DDX24, DDX27, DDX39A, DDX39B, DDX3X, DDX41, DDX42, DDX46, DDX47, DDX5, DDX50, DDX51, DDX54, DDX55, DDX56, DDX59, DEAF1, DEF6, DEK, DELE1, DENND1A, DENND1B, DENND4A, DENND4B,
DENND4C, DENND5A, DENND5B, DENR, DEPDC1, DEPDC1B, DERL1, DERPC, DESI2, DFFA, DGCR2, DGCR8, DGKZ, DHCR7, DHDDS, DHX15, DHX16, DHX29, DHX30, DHX32, DHX34, DHX36, DHX38, DHX9, DIAPH1,
DIAPH3, DICER1, DIDO1, DIP2A, DIP2B, DIS3, DIS3L, DIS3L2, DIXDC1, DKC1, DLAT, DLC1, DLG1, DLG5, DLGAP4, DLGAP5, DLST, DLX4, DMAC2, DMAP1, DMD, DMTF1, DMTN, DMWD, DMXL1,
DMXL2, DNAAF2, DNAAF5, DNAJA1, DNAJA2, DNAJA3, DNAJB1, DNAJB6, DNAJB9, DNAJC1, DNAJC12, DNAJC17, DNAJC19, DNAJC2, DNAJC21, DNAJC5, DNAJC6, DNAJC7, DNAJC8, DNAJC9, DNM1L, DNM2, DNMBP, DNMT1, DNMT3A,
DNMT3B, DNPEP, DNPH1, DNTTIP1, DNTTIP2, DOCK10, DOCK11, DOCK2, DOCK4, DOCK5, DOCK6, DOCK7, DOCK8, DOCK9, DOK1, DOK2, DOK3, DONSON, DOP1B, DOT1L, DPEP2, DPEP3, DPF2, DPH2, DPH5,
DPH7, DPM1, DPP9, DR1, DROSHA, DSCAM, DSG2, DSN1, DSPP, DST, DSTN, DTD1, DTL, DTNBP1, DTWD2, DTX2, DTX3L, DUS2, DUS3L, DUSP12, DUSP2, DUSP22, DUSP9, DUT, DVL2,
DVL3, DYNC1H1, DYNC1I1, DYNC1I2, DYNC1LI1, DYNC1LI2, DYNC2I1, DYRK1A, DYRK2, E2F1, E2F4, E2F7, E2F8, E4F1, EAF1, EAPP, EBAG9, EBNA1BP2, ECE1, ECI2, ECPAS, ECT2, EDC3, EDC4, EDF1,
EEA1, EED, EEF1A1, EEF1AKMT1, EEF1AKMT2, EEF1B2, EEF1D, EEF1G, EEF2, EEF2K, EEFSEC, EEPD1, EFCAB14, EFHD2, EFNB1, EFR3A, EFR3B, EFTUD2, EGLN1, EGLN2, EGR1, EGR2, EHBP1, EHBP1L1, EHD1,
EHD2, EHD4, EHHADH, EHMT1, EHMT2, EI24, EIF1, EIF1AD, EIF1B, EIF2A, EIF2AK2, EIF2AK4, EIF2B3, EIF2B4, EIF2B5, EIF2D, EIF2S1, EIF2S2, EIF2S3, EIF3A, EIF3B, EIF3D, EIF3E, EIF3F, EIF3G,
EIF3H, EIF3I, EIF3J, EIF3K, EIF3M, EIF4A1, EIF4A2, EIF4A3, EIF4B, EIF4E, EIF4E2, EIF4EBP1, EIF4EBP2, EIF4ENIF1, EIF4G1, EIF4G2, EIF4G3, EIF4H, EIF5, EIF5B, EIF6, EIPR1, ELAC2, ELAPOR2, ELAVL1,
ELF2, ELF4, ELK4, ELL, ELMO1, ELMO2, ELOA, ELOF1, ELP3, ELP5, EMB, EMC1, EMC3, EMC4, EMD, EME1, EMG1, EML3, EML4, EMSY, ENC1, ENGASE, ENKD1, ENO1, ENO2,
ENPP1, ENSA, ENTHD1, ENTPD5, ENTR1, ENTREP3, EOMES, EP300, EP400, EPB41, EPB41L1, EPB41L2, EPB41L5, EPC1, EPC2, EPCAM, EPG5, EPHB4, EPN1, EPN2, EPOR, EPPK1, EPRS1, EPS15, EPS15L1,
EPS8L1, EPS8L2, ERAL1, ERBB2, ERBB3, ERBIN, ERC1, ERC2, ERCC3, ERCC6, ERCC6L, ERH, ERI1, ERO1A, ERRFI1, ESCO1, ESCO2, ESF1, ESPL1, ESS2, ESYT1, ESYT2, ETAA1, ETF1, ETFA,
ETS1, ETV3, ETV4, ETV5, ETV6, EVI2B, EVI5, EVI5L, EVL, EXO1, EXOC1, EXOC2, EXOC3L4, EXOC4, EXOC5, EXOSC1, EXOSC10, EXOSC2, EXOSC3, EXOSC5, EXOSC7, EXOSC9, EXPH5, EYA3, EZH2,
EZHIP, F11R, F2R, F2RL3, F5, FAAP100, FAAP20, FADD, FAF1, FAM110B, FAM114A1, FAM114A2, FAM120A, FAM124B, FAM133B, FAM13A, FAM13B, FAM156A, FAM156B, FAM168B, FAM169A, FAM171A1, FAM171A2, FAM193B, FAM234A,
FAM234B, FAM241B, FAM53A, FAM53B, FAM53C, FAM76B, FAM8A1, FAM91A1, FAN1, FANCA, FANCD2, FANCE, FANCI, FANCM, FARP2, FARSA, FASN, FASTKD2, FASTKD4, FASTKD5, FAT1, FBF1, FBH1, FBL, FBRSL1,
FBXL20, FBXO11, FBXO28, FBXO30, FBXO38, FBXO4, FBXO42, FBXO5, FBXO6, FBXO9, FBXW5, FBXW9, FCHO1, FCHO2, FCHSD2, FCRLA, FCRLB, FDX1, FDXR, FEN1, FER, FERMT2, FERMT3, FEZ2, FGD3,
FGD6, FGF13, FGF16, FGFR1OP2, FGFR3, FHIP1B, FHOD1, FIGNL1, FIP1L1, FIS1, FKBP10, FKBP15, FKBP3, FKBP4, FKBP5, FKBP8, FKBPL, FLAD1, FLCN, FLII, FLNA, FLNB, FLNC, FLOT1, FLVCR1,
FLYWCH1, FLYWCH2, FMNL1, FNBP1, FNBP1L, FNBP4, FNDC3A, FNDC3B, FNIP1, FNIP2, FOS, FOSL2, FOXA1, FOXC1, FOXD3, FOXJ2, FOXJ3, FOXK1, FOXK2, FOXL2, FOXM1, FOXN3, FOXO3, FOXP1, FOXP4,
FPGS, FRA10AC1, FRAS1, FRMD4A, FRMD8, FRMPD4, FRY, FRYL, FSCN1, FTO, FTSJ1, FTSJ3, FUBP1, FUBP3, FUNDC1, FUNDC2, FUS, FXR1, FXR2, FYB1, FYCO1, FYN, FYRD1, FYTTD1, FZR1,
G3BP1, G3BP2, GAB2, GAB3, GADD45A, GAK, GALM, GALNT2, GALNT5, GANAB, GAPDH, GAPT, GAPVD1, GARRE1, GARS1, GART, GAS2L1, GAS2L3, GAS7, GATA1, GATA2, GATA3, GATAD2A, GATAD2B, GBP1,
GBP5, GCC2, GCFC2, GCH1, GCLC, GCN1, GCSAM, GDI2, GDNF, GEMIN4, GEMIN5, GEMIN6, GEMIN7, GET4, GFM1, GFPT1, GGA1, GGA2, GGNBP2, GGT1, GGT7, GID8, GIGYF1, GIGYF2, GIMAP4,
GIMAP5, GIN1, GINS2, GIPC1, GIT1, GIT2, GLCCI1, GLE1, GLI4, GLMN, GLRX2, GLRX3, GLUL, GLYAT, GLYR1, GMDS, GMEB2, GMIP, GMNN, GMPS, GNB1, GNG5, GNL1, GNL3, GNPDA1,
GNS, GOLGA2, GOLGA3, GOLGA4, GOLGA8B, GOLGB1, GOLPH3L, GOLT1A, GON4L, GON7, GOPC, GORASP1, GORASP2, GOSR1, GOT2, GP1BB, GPAT3, GPATCH1, GPATCH11, GPATCH2, GPATCH2L, GPATCH4, GPATCH8, GPBP1, GPBP1L1,
GPCPD1, GPHN, GPKOW, GPN1, GPRASP2, GPRC5C, GPRIN1, GPS1, GPSM1, GPSM2, GPSM3, GRAMD1A, GRAP2, GRB10, GRB2, GRIK1, GRIK3, GRIK5, GRIPAP1, GRK2, GRK6, GRSF1, GRWD1, GSDMD, GSDME,
GSK3A, GSK3B, GSR, GSTCD, GSTP1, GTF2B, GTF2E2, GTF2F1, GTF2H1, GTF2I, GTF2IRD1, GTF3C1, GTF3C2, GTF3C3, GTF3C4, GTF3C5, GTPBP1, GTPBP4, GTSE1, GTSF1, GULP1, GYPC, GYS1, GZMH, H1-10,
H1-3, H1-4, H1-5, H3-3B, H3C13, H4C15, HACD3, HADHA, HASPIN, HAT1, HAUS1, HAUS5, HAUS6, HAUS7, HBE1, HBEGF, HBG1, HBG2, HBP1, HBS1L, HBZ, HCFC1, HCLS1, HDAC1, HDAC10,
HDAC2, HDAC3, HDAC4, HDAC5, HDAC6, HDAC7, HDAC9, HDDC2, HDGF, HDGFL2, HDLBP, HEATR1, HEATR3, HEATR5B, HEATR6, HEBP2, HECA, HECTD1, HECTD3, HECTD4, HECW2, HELB, HELLS, HELZ, HEMGN,
HEPH, HERC1, HERC2, HEXIM1, HEXIM2, HHEX, HIBCH, HIC2, HIPK1, HIRA, HIRIP3, HIVEP1, HIVEP2, HJURP, HLA-B, HLA-E, HLCS, HLTF, HMBOX1, HMBS, HMCES, HMG20A, HMG20B, HMGA1, HMGB1,
HMGB2, HMGCL, HMGCR, HMGCS1, HMGN1, HMGN3, HMGN4, HMGN5, HMGXB4, HMMR, HMOX2, HMX3, HNRNPA0, HNRNPA1, HNRNPA2B1, HNRNPA3, HNRNPAB, HNRNPC, HNRNPD, HNRNPDL, HNRNPF, HNRNPH1, HNRNPH2, HNRNPH3, HNRNPK,
HNRNPL, HNRNPLL, HNRNPM, HNRNPR, HNRNPU, HNRNPUL1, HOMER2, HOMEZ, HOOK2, HOOK3, HOXB2, HOXB4, HOXB9, HOXC9, HP1BP3, HPGD, HPS4, HPS5, HRC, HRNR, HROB, HS1BP3, HSD17B11, HSD17B12, HSD17B4,
HSDL1, HSF1, HSP90AA1, HSP90AB1, HSP90B1, HSPA14, HSPA1A, HSPA1B, HSPA4, HSPA4L, HSPA8, HSPA9, HSPB1, HSPBP1, HSPD1, HSPE1, HSPH1, HTATSF1, HUWE1, HYCC1, HYCC2, HYLS1, HYOU1, HYPK, IARS1,
IBTK, ICAM1, ICAM2, ICAM3, ICAM5, ICE1, ICE2, IER2, IFI16, IFITM1, IFITM2, IFNAR1, IFNGR1, IFRD1, IFT140, IFT22, IFT38, IFT43, IFT54, IGF2BP1, IGF2BP2, IGF2BP3, IGF2R, IGHMBP2, IGSF8,
IKBKB, IKZF1, IKZF2, IKZF3, IKZF4, IL10RA, IL17RA, IL1B, IL1RAP, IL27RA, IL2RG, IL4R, ILDR1, ILF2, ILF3, ILKAP, ILRUN, IMMT, IMPA1, IMPDH1, IMPDH2, INCENP, INF2, ING5, INIP,
INO80, INO80D, INPP4A, INPP5E, INPP5F, INPP5J, INPPL1, INSR, INTS1, INTS10, INTS12, INTS13, INTS3, INTS4, INTS6L, INTS7, INTU, INVS, IP6K1, IP6K2, IPMK, IPO4, IPO5, IPO8, IPO9,
IPPK, IQCE, IQGAP1, IQGAP2, IQGAP3, IQSEC1, IQSEC2, IRAG2, IRAK1, IRAK2, IRAK4, IRF2BP1, IRF2BP2, IRF2BPL, IRF3, IRS1, IRS2, IRX5, ISCA2, ISCU, ISL2, IST1, ITCH, ITFG2, ITGA2,
ITGA2B, ITGA4, ITGA5, ITGA6, ITGAE, ITGAL, ITGAV, ITGB1, ITGB2, ITGB3, ITGB3BP, ITGB5, ITGB7, ITK, ITPK1, ITPKA, ITPKB, ITPKC, ITPR3, ITPRID2, ITSN1, ITSN2, IVNS1ABP, IWS1, JADE1,
JADE3, JAG2, JAK2, JAK3, JAKMIP1, JAKMIP2, JAM3, JARID2, JDP2, JMJD1C, JMJD6, JMY, JOSD1, JPT1, JPT2, JRK, JUN, JUND, KANK1, KANK2, KANSL1, KANSL3, KAT14, KAT5, KAT6A,
KAT6B, KAT7, KAT8, KATNA1, KATNIP, KAZN, KBTBD2, KBTBD7, KCMF1, KCNAB2, KCNH2, KCNH8, KCNN4, KCNQ5, KCTD12, KCTD2, KCTD3, KCTD5, KCTD9, KDELR2, KDM1A, KDM1B, KDM2A, KDM2B, KDM3A,
KDM3B, KDM4A, KDM4B, KDM5A, KDM5B, KDM5C, KDM6A, KDM6B, KDM7A, KEL, KGD4, KHDC4, KHDRBS1, KHNYN, KHSRP, KIAA0232, KIAA0319L, KIAA0513, KIAA0586, KIAA0753, KIAA1191, KIDINS220, KIF11, KIF13A, KIF13B,
KIF14, KIF15, KIF16B, KIF18A, KIF18B, KIF1B, KIF1C, KIF20A, KIF20B, KIF21A, KIF21B, KIF22, KIF23, KIF24, KIF2A, KIF2C, KIF3B, KIF4A, KIFAP3, KIFC1, KIFC3, KIRREL1, KISS1, KLC1, KLC3,
KLC4, KLF10, KLF12, KLF16, KLF3, KLF9, KLHL11, KLHL22, KMT2A, KMT2B, KMT2C, KMT2D, KMT2E, KMT5A, KMT5C, KNL1, KNOP1, KNTC1, KPNA1, KPNA2, KPNA3, KPNA4, KPNA6, KPNB1, KRI1,
KRR1, KRT1, KRT10, KRT13, KRT18, KRT19, KRT8, KRTCAP2, KSR1, KTI12, KTN1, L3MBTL1, L3MBTL2, L3MBTL3, LAIR1, LAMA5, LAMTOR1, LAMTOR4, LAP3, LARP1, LARP1B, LARP4, LARP4B, LARP7, LARS1,
LARS2, LAS1L, LASP1, LATS1, LATS2, LAX1, LBR, LCA5, LCK, LCOR, LCP2, LDB2, LDHA, LDHD, LDLR, LDLRAP1, LEF1, LEMD2, LEMD3, LENG1, LENG8, LEO1, LGALS1, LIMA1, LIMD1,
LIMK1, LIMK2, LIN28B, LIN37, LIN52, LIN54, LIN9, LIPE, LLGL2, LMBR1, LMBRD2, LMNA, LMNB1, LMNB2, LMO7, LMTK2, LNPEP, LNPK, LNX1, LOC102724023, LOC102724560, LOC112694756, LONP1, LPIN1, LPIN2,
LPIN3, LPP, LPXN, LRBA, LRCH1, LRCH3, LRCH4, LRFN1, LRFN4, LRIF1, LRIG1, LRIG3, LRP5, LRP6, LRPPRC, LRR1, LRRC40, LRRC41, LRRC47, LRRC58, LRRC8A, LRRC8C, LRRFIP1, LRRFIP2, LRWD1,
LSAMP, LSG1, LSM1, LSM11, LSM12, LSM14A, LSM14B, LSM8, LSP1, LSR, LTV1, LUC7L, LUC7L2, LUC7L3, LUZP1, LUZP4, LY6E, LY9, LYAR, LYL1, LYN, LYRM7, LYSMD1, LYSMD3, LYST,
LZTS1, LZTS2, MACC1, MACF1, MACO1, MACROH2A1, MAD1L1, MAD2L1, MAD2L1BP, MADD, MAEA, MAF1, MAFG, MAFK, MAGEB2, MAGEC1, MAGEC2, MAGED2, MAGI1, MAGI3, MAML1, MAML2, MAN1A1, MANF, MAP1B,
MAP1S, MAP2K2, MAP2K7, MAP3K1, MAP3K10, MAP3K11, MAP3K12, MAP3K2, MAP3K20, MAP3K3, MAP3K4, MAP3K5, MAP3K6, MAP3K7, MAP3K8, MAP3K9, MAP4, MAP4K1, MAP4K2, MAP4K4, MAP4K5, MAP7, MAP7D1, MAP7D3, MAP9,
MAPK1, MAPK12, MAPK14, MAPK3, MAPK6, MAPKAP1, MAPKAPK2, MAPKAPK5, MAPKBP1, MAPRE1, MAPRE2, MAPRE3, MAPT, MARCHF3, MARCHF7, MARCHF8, MARCKS, MARCKSL1, MARF1, MARK2, MARK3, MARK4, MARS1, MAST2, MAST3,
MAST4, MASTL, MAT2A, MAT2B, MATK, MATR3, MAVS, MAX, MAZ, MBD1, MBD4, MBD6, MBIP, MBNL1, MBOAT1, MCC, MCL1, MCM10, MCM3, MCM3AP, MCM4, MCM5, MCM6, MCM7, MCM8,
MCM9, MCMBP, MCPH1, MCRIP2, MCRS1, MDC1, MDH2, MDM2, MDM4, MDN1, MDP1, MEA1, MEAF6, MECOM, MECP2, MED12, MED13, MED13L, MED14, MED15, MED18, MED19, MED24, MED26, MED27,
MED30, MED4, MED9, MEF2A, MEF2C, MEF2D, MEIS1, MEIS2, MELK, MEN1, MEPCE, METAP1, METTL1, METTL13, METTL15, METTL16, METTL18, METTL2A, METTL2B, METTL3, MEX3A, MEX3B, MFAP1, MFF, MFSD6,
MGA, MGRN1, MIA3, MIB2, MICAL1, MICAL2, MICAL3, MICALL1, MICALL2, MID1IP1, MIDEAS, MIER1, MIER2, MIER3, MIGA2, MIIP, MINDY1, MINDY2, MINDY3, MINDY4, MINK1, MIOS, MIS18A, MIS18BP1, MITF,
MIURF, MKI67, MKNK1, MKNK2, MKS1, MLEC, MLF1, MLF2, MLH1, MLKL, MLLT1, MLLT10, MLLT3, MLLT6, MLST8, MLXIP, MLXIPL, MMACHC, MMGT1, MMP17, MMP9, MNAT1, MOCOS, MOCS1, MOCS2,
MOGAT1, MON1A, MON1B, MORC2, MORC3, MORF4L2, MOV10, MPC1, MPG, MPHOSPH10, MPHOSPH6, MPHOSPH8, MPHOSPH9, MPLKIP, MPO, MPP2, MPRIP, MPZL1, MRAP2, MRE11, MRGBP, MRPL13, MRPL14, MRPL16, MRPL19,
MRPL24, MRPL4, MRPL46, MRPS16, MRPS18B, MRPS22, MRPS33, MRPS35, MRTFA, MRTFB, MRTO4, MSH2, MSH3, MSH6, MSI2, MSL1, MSL2, MSL3, MSN, MSTO1, MTA1, MTA2, MTA3, MTBP, MTCH2,
MTCL1, MTCL2, MTDH, MTF2, MTFR1, MTFR1L, MTFR2, MTHFD1L, MTM1, MTMR1, MTMR12, MTMR14, MTMR2, MTMR3, MTMR4, MTMR6, MTMR9, MTOR, MTPN, MTRES1, MTREX, MTRR, MTSS2, MTUS1, MUC1,
MUS81, MVB12A, MVD, MXRA7, MYADM, MYB, MYBBP1A, MYBL2, MYC, MYCBP2, MYD88, MYDGF, MYEF2, MYH10, MYH14, MYH9, MYL6, MYLK3, MYNN, MYO18A, MYO18B, MYO19, MYO1E, MYO1H, MYO5A,
MYO6, MYO9A, MYO9B, MYPOP, MYSM1, MYT1, MZT2B, N4BP1, N4BP2, N4BP3, NAA10, NAA11, NAA15, NAA30, NAA35, NAA50, NAB1, NAB2, NACA, NACA2, NACC1, NADK, NAF1, NAGK, NAMPT

Set: BLOOD CANCER CELL
